bis(5'-nucleosyl)-tetraphosphatase activity
Dictyostelium discoideum, Gene Ontology annotations

Catalysis of the hydrolysis of P(1),P(4)-bis(5'-nucleosyl)tetraphosphate into two nucleotides.

Identifier: GO:0008796
Parent terms: is a pyrophosphatase activity
Child terms with annotated genes: bis(5'-nucleosyl)-tetraphosphatase (asymmetrical) activity (1)
Aspect: molecular function
Evidence codes: IBA biological aspect of ancestor

Genes annotated directly (1):
- DDB_G0286085 (hypothetical protein): enables, IBA

Further genes annotated to more specific terms (1):
DDB_G0274257
